mir573
Homo sapiens, Harmonizome dataset GeneRIF Biological Term Annotations

microRNA 573. microRNAs (miRNAs) are short (20-24 nt) non-coding RNAs that are involved in post-transcriptional regulation of gene expression in multicellular organisms by affecting both the stability and translation of mRNAs. miRNAs are transcribed by RNA polymerase II as part of capped and polyadenylated primary transcripts (pri-miRNAs) that can be either protein-coding or non-coding. The primary transcript is cleaved by the Drosha ribonuclease III enzyme to produce an approximately 70-nt stem-loop precursor miRNA (pre-miRNA), which is further cleaved by the cytoplasmic Dicer ribonuclease to generate the mature miRNA and antisense miRNA star (miRNA*) products. The mature miRNA is incorporated into a RNA-induced silencing complex (RISC), which recognizes target mRNAs through imperfect base pairing with the miRNA and most commonly results in translational inhibition or destabilization of the target mRNA. The RefSeq represents the predicted microRNA stem-loop. [provided by RefSeq, Sep 2009] (NCBI Entrez Gene Database, 693158)

Set type: biological term
Association: gene-biological term associations from literature-supported statements describing functions of genes
Measurement: association by literature curation

Genes (5):
- ADAR (adenosine deaminase RNA specific)
- ARHGAP26 (Rho GTPase activating protein 26)
- MCAM (melanoma cell adhesion molecule)
- MIR30B (microRNA 30b)
- MIR573 (microRNA 573)
